mybbp1a
Homo sapiens, Harmonizome dataset GeneRIF Biological Term Annotations

MYB binding protein (P160) 1a. This gene encodes a nucleolar transcriptional regulator that was first identified by its ability to bind specifically to the Myb proto-oncogene protein. The encoded protein is thought to play a role in many cellular processes including response to nucleolar stress, tumor suppression and synthesis of ribosomal DNA. Alternate splicing results in multiple transcript variants. [provided by RefSeq, Sep 2013] (NCBI Entrez Gene Database, 10514)

Set type: biological term
Association: gene-biological term associations from literature-supported statements describing functions of genes
Measurement: association by literature curation

Genes (7):
RELA, SP110, TP53, AURKB, TPP2, MYBBP1A, CDK2
